Compound: DICHLORVOS
Species: Homo sapiens
Database: DGIdb

Targets (4):
- CXCL8 (C-X-C motif chemokine ligand 8): DTC
- NFE2L2 (NFE2 like bZIP transcription factor 2): DTC
- GMNN (geminin DNA replication inhibitor): DTC
- AR (androgen receptor): DTC
